Organism: Pseudomonas aeruginosa PAO1
Source: Gene Ontology annotations
Aspect: cellular component
Evidence codes: IBA biological aspect of ancestor; IDA direct assay; IEA electronic annotation

Genes annotated directly (1):
- pvdN (pyoverdine biosynthesis protein PvdN): located in, IDA PMID:16621825

Genes annotated directly: is active in, IBA (54):
amiA, amiB, ansB, bglX, braC, cysP, czcB, dsbA, dsbC, dsbG, eco, fepB, hisJ, lolA, mrcB, mucB, PA0203, PA0222, PA0295, PA0323, PA0602, PA0604, PA0788, PA1260, PA1342,
PA1410, PA2204, PA2377, PA2592, PA2711, PA3205, PA3250, PA3750, PA3768, PA4195, PA4459, PA4460, PA4913, PA4985, PA5076, PA5078, PA5082, PA5134, PA5153, ponA, potD, ppiA, prc, rbsB, sbp,
sdsA1, spuD, spuE, tesA

Genes annotated directly: is active in, IBA | located in, IEA (18):
- aotJ (arginine/ornithine ABC transporter substrate-binding protein AotJ)
- cupA2 (chaperone CupA2)
- cupA5 (chaperone CupA5)
- cupB2 (chaperone CupB2)
- cupB4 (chaperone CupB4)
- cupC2 (chaperone CupC2)
- PA0499 (pili assembly chaperone)
- PA1810 (ABC transporter)
- PA1811 (solute-binding protein)
- PA2058 (ABC transporter)
- PA3865 (amino acid binding protein)
- PA4496 (ABC transporter)
- PA4497 (ABC transporter)
- PA4500 (ABC transporter)
- PA4502 (ABC transporter)
- PA4651 (pili assembly chaperone)
- PA5317 (dipeptide ABC transporter substrate-binding protein)
- surA (chaperone SurA)

Genes annotated directly: located in, IEA (13):
PA0045 PA0974 ampC tonB tonB3 tonB2 PA4616 PA5167 ccmG PA0884 exaA PA0190 flgI

GO term: outer membrane-bounded periplasmic space
The region between the inner (cytoplasmic or plasma) membrane and outer membrane of organisms with two membranes such as Gram negative bacteria. These periplasmic spaces are relatively thick and contain a thin peptidoglycan layer (PGL), also referred to as a thin cell wall.
Identifier: GO:0030288
Synonyms: outer membrane bounded periplasmic space; outer membrane-enclosed periplasmic space
Parent terms: is a periplasmic space; part of cell envelope
